Gene set: XPNPEP1
Species: Homo sapiens
Database: Harmonizome dataset Pathway Commons Protein-Protein Interactions
Description: X-prolyl aminopeptidase (aminopeptidase P) 1, soluble. This gene encodes the cytosolic form of a metalloaminopeptidase that catalyzes the cleavage of the N-terminal amino acid adjacent to a proline residue. The gene product may play a role in degradation and maturation of tachykinins, neuropeptides, and peptide hormones. Alternative splicing results in multiple transcript variants.[provided by RefSeq, Nov 2009] (NCBI Entrez Gene Database, 7511)
Link: http://www.ncbi.nlm.nih.gov/gene/7511
Set type: interacting protein
Association: protein-protein associations from low-throughput or high-throughput protein-protein interaction data
Measurement: association by data aggregation

Genes (41):
ADSL, API5, ASB6, ATP6V1D, ATP6V1E1, BAG3, DARS1, DCTPP1, DISC1, EHD1, EZR, FH, FKBP9, GNPDA1, GSK3B, GTF3C4, H2AZ2, HEXA, MAPK9, MTMR2, NOL3, NUBP1, NUCB1, NUDT3, PCNA,
PDE12, POLA2, PSMD9, PYGB, RAD23B, RINT1, STK39, SUMO2, TIPRL, TWF1, UBA1, UBA6, UBC, UBE2D3, VTA1, WARS1
